microRNA set: Tbx2
Species: Mus musculus
Database: miEAA, miRTarBase mature

microRNAs (2):
mmu-miR-686, mmu-miR-466l-3p
